Curated Gene Ontology annotations of one organism
Evidence codes: ISS sequence or structural similarity

mitochondrial inner membrane (cellular component, GO:0005743)
- MT-CYB (Cytochrome b): located in, ISS

Organism: Psammomys vexillaris
